mRNA 3'-UTR AU-rich region binding
Xenopus laevis, Gene Ontology annotations

Binding to a region containing frequent adenine and uridine bases within the 3' untranslated region of a mRNA molecule or in pre-mRNA intron. The ARE-binding element consensus is UUAUUUAUU. ARE-binding proteins control the stability and/or translation of mRNAs.

Identifier: GO:0035925
Synonyms: adenylate/uridylate-rich element binding; mRNA 3'-UTR adenylate/uridylate-rich element binding
Parent terms: is a mRNA 3'-UTR binding
Aspect: molecular function
Evidence codes: IDA direct assay; IEA electronic annotation; ISS sequence or structural similarity

Genes annotated directly (1):
- zfp36l2.S (ZFP36 ring finger protein-like 2 S homeolog): enables, IDA PMID:12748283; ISS

Genes annotated directly: enables, ISS (12):
cpeb1.L, cpeb1.S, elavl1.L, elavl1.S, fxr1.L, fxr1.S, ilf3.L, ilf3.S, nudt21.L, rbm24.L, rbm24.S, zfp36l2.L

Genes annotated directly: enables, IEA (6):
XB5726464.S zfp36.L zfp36l1.L zfp36l1.S zfp36l2.2.L zfp36l2l.S
